protein deglutarylation
Homo sapiens, Gene Ontology annotations

The removal of a glutaryl group (CO-CH2-CH2-CH2-CO) from a residue in a peptide or protein.

Identifier: GO:0061698
Parent terms: is a protein deacylation
Aspect: biological process
Evidence codes: IDA direct assay

Genes annotated directly (2):
- SIRT7 (sirtuin 7): involved in, IDA PMID:31542297
- SIRT5 (sirtuin 5): involved in, IDA PMID:24703693
